PMC7018718-41598 2020 59340 MOESM1 ESM.xlsx-Decreased-MCF10A-231-overlap-down
Homo sapiens, Enrichr library Rummagene signatures

Study: PMC7018718
Set type: gene sets mined from supplementary tables of open-access papers
Resource: https://rummagene.com/

Labelled down (143):
- ABHD17C (abhydrolase domain containing 17C, depalmitoylase)
- ADAMTS13 (ADAM metallopeptidase with thrombospondin type 1 motif 13)
- ADORA2B (adenosine A2b receptor)
- AGAP1 (ArfGAP with GTPase domain, ankyrin repeat and PH domain 1)
- AKT3 (AKT serine/threonine kinase 3)
- ANGPTL4 (angiopoietin like 4)
- ANKLE2 (ankyrin repeat and LEM domain containing 2)
- BCOR (BCL6 corepressor)
- BCR (BCR activator of RhoGEF and GTPase)
- CD83 (CD83 molecule)
- CHD7 (chromodomain helicase DNA binding protein 7)
- CHST15 (carbohydrate sulfotransferase 15)
- CMTM3 (CKLF like MARVEL transmembrane domain containing 3)
- CREB5 (cAMP responsive element binding protein 5)
- CTNNB1 (catenin beta 1)
- CXCL1 (C-X-C motif chemokine ligand 1)
- CXCL2 (C-X-C motif chemokine ligand 2)
- CXCL3 (C-X-C motif chemokine ligand 3)
- DDX31 (DEAD-box helicase 31)
- DEAF1 (DEAF1 transcription factor)
- DHX37 (DEAH-box helicase 37)
- DLC1 (DLC1 Rho GTPase activating protein)
- DNAJC2 (DnaJ heat shock protein family (Hsp40) member C2)
- DUSP6 (dual specificity phosphatase 6)
- E2F5 (E2F transcription factor 5)
- EHD1 (EH domain containing 1)
- EHMT1 (euchromatic histone lysine methyltransferase 1)
- EIF4E (eukaryotic translation initiation factor 4E)
- ELK3 (ETS transcription factor ELK3)
- ERF (ETS2 repressor factor)
- ERRFI1 (ERBB receptor feedback inhibitor 1)
- EXOSC1 (exosome component 1)
- F3 (coagulation factor III, tissue factor)
- FAM187B (family with sequence similarity 187 member B)
- FBLN5 (fibulin 5)
- FMNL2 (formin like 2)
- FN1 (fibronectin 1)
- FOSL1 (FOS like 1, AP-1 transcription factor subunit)
- FOXP1 (forkhead box P1)
- FZR1 (fizzy and cell division cycle 20 related 1)
- GABPB1 (GA binding protein transcription factor subunit beta 1)
- GOLGA7 (golgin A7)
- GPR3 (G protein-coupled receptor 3)
- GTPBP3 (GTP binding protein 3, mitochondrial)
- HDAC7 (histone deacetylase 7)
- IER3 (immediate early response 3)
- IL12A (interleukin 12A)
- IL1A (interleukin 1 alpha)
- IL1B (interleukin 1 beta)
- IL24 (interleukin 24)
- INCENP (inner centromere protein)
- IRAK2 (interleukin 1 receptor associated kinase 2)
- ISM1 (isthmin 1)
- JAZF1 (JAZF zinc finger 1)
- KCNJ4 (potassium inwardly rectifying channel subfamily J member 4)
- KLF11 (KLF transcription factor 11)
- KLF9 (KLF transcription factor 9)
- KREMEN2 (kringle containing transmembrane protein 2)
- KRTAP10-1 (keratin associated protein 10-1)
- KRTAP10-10 (keratin associated protein 10-10)
- KRTAP10-11 (keratin associated protein 10-11)
- KRTAP10-12 (keratin associated protein 10-12)
- KRTAP10-2 (keratin associated protein 10-2)
- KRTAP10-3 (keratin associated protein 10-3)
- KRTAP10-4 (keratin associated protein 10-4)
- KRTAP10-5 (keratin associated protein 10-5)
- KRTAP10-6 (keratin associated protein 10-6)
- KRTAP10-8 (keratin associated protein 10-8)
- KRTAP10-9 (keratin associated protein 10-9)
- LIPG (lipase G, endothelial type)
- MAFF (MAF bZIP transcription factor F)
- MARK2 (microtubule affinity regulating kinase 2)
- MBP (myelin basic protein)
- MCL1 (MCL1 apoptosis regulator, BCL2 family member)
- MEAK7 (MTOR associated protein MEAK7)
- MLKL (mixed lineage kinase domain like pseudokinase)
- MLPH (melanophilin)
- NUFIP1 (nuclear FMR1 interacting protein 1)
- NUP98 (nucleoporin 98 and 96 precursor)
- OR2A1 (olfactory receptor family 2 subfamily A member 1)
- OR2A42 (olfactory receptor family 2 subfamily A member 42)
- OR52E6 (olfactory receptor family 52 subfamily E member 6)
- OR52E8 (olfactory receptor family 52 subfamily E member 8)
- OR5AN1 (olfactory receptor family 5 subfamily AN member 1)
- OSBPL6 (oxysterol binding protein like 6)
- PHC2 (polyhomeotic homolog 2)
- PLAU (plasminogen activator, urokinase)
- PLLP (plasmolipin)
- POLR1B (RNA polymerase I subunit B)
- PPAN (peter pan homolog)
- PPAN-P2RY11 (PPAN-P2RY11 readthrough)
- PRDM1 (PR/SET domain 1)
- PSMD4 (proteasome 26S subunit ubiquitin receptor, non-ATPase 4)
- PTGR3 (prostaglandin reductase 3)
- PTGS2 (prostaglandin-endoperoxide synthase 2)
- QTRT2 (queuine tRNA-ribosyltransferase accessory subunit 2)
- RAPH1 (Ras association (RalGDS/AF-6) and pleckstrin homology domains 1)
- RBM3 (RNA binding motif protein 3)
- RELB (RELB proto-oncogene, NF-kB subunit)
- RIOX2 (ribosomal oxygenase 2)
- RPS6KA1 (ribosomal protein S6 kinase A1)
- RREB1 (ras responsive element binding protein 1)
- RUNX1 (RUNX family transcription factor 1)
- SERPINE1 (serpin family E member 1)
- SHB (SH2 domain containing adaptor protein B)
- SIGIRR (single Ig and TIR domain containing)
- SLC43A1 (solute carrier family 43 member 1)
- SLCO4A1 (solute carrier organic anion transporter family member 4A1)
- SMARCC2 (SWI/SNF related BAF chromatin remodeling complex subunit C2)
- SMTN (smoothelin)
- SOCS6 (suppressor of cytokine signaling 6)
- SOX18 (SRY-box transcription factor 18)
- SOX9 (SRY-box transcription factor 9)
- SPACA1 (sperm acrosome associated 1)
- SPRY1 (sprouty RTK signaling antagonist 1)
- SPRY2 (sprouty RTK signaling antagonist 2)
- SRFBP1 (serum response factor binding protein 1)
- STAMBPL1 (STAM binding protein like 1)
- TBX6 (T-box transcription factor 6)
- TFAP2C (transcription factor AP-2 gamma)
- TGFBR2 (transforming growth factor beta receptor 2)
- TGIF1 (TGFB induced factor homeobox 1)
- TGIF2 (TGFB induced factor homeobox 2)
- THBD (thrombomodulin)
- TNFAIP3 (TNF alpha induced protein 3)
- TRAF1 (TNF receptor associated factor 1)
- TRIB2 (tribbles pseudokinase 2)
- TRIM47 (tripartite motif containing 47)
- TRMT6 (tRNA methyltransferase 6 non-catalytic subunit)
- UBQLN3 (ubiquilin 3)
- UTP15 (UTP15 small subunit processome component)
- UTS2R (urotensin 2 receptor)
- VEGFC (vascular endothelial growth factor C)
- WDR3 (WD repeat domain 3)
- WTAP (WT1 associated protein)
- ZBTB2 (zinc finger and BTB domain containing 2)
- ZC3H12C (zinc finger CCCH-type containing 12C)
- ZFTRAF1 (zinc finger TRAF-type and ring finger containing 1)
- ZNF574 (zinc finger protein 574)
- ZNF598 (zinc finger protein 598, E3 ubiquitin ligase)
- ZNFX1 (zinc finger NFX1-type containing 1)
- ZNHIT2 (zinc finger HIT-type containing 2)
- ZSWIM4 (zinc finger SWIM-type containing 4)
